# Panic Disorder

Organism: Homo sapiens
Source: miEAA, MNDR precursor

microRNAs (12):
hsa-mir-1184-1, hsa-mir-124-2, hsa-mir-124-3, hsa-mir-151a, hsa-mir-1972-1, hsa-mir-203a, hsa-mir-371a, hsa-mir-451a, hsa-mir-486-1, hsa-mir-509-1, hsa-mir-663a, hsa-mir-664a
